Gene list: TG(14:0/20:2n6/22:6(4Z,7Z,10Z,13Z,16Z,19Z))
Species: Homo sapiens
Database: Harmonizome dataset HMDB Metabolites of Enzymes
Link: http://www.hmdb.ca/metabolites/HMDB42599
Set type: metabolite
Association: protein-metabolite associations by manual literature curation
Measurement: association by literature curation

Genes (34):
- APOA4 (apolipoprotein A4)
- PNLIP (pancreatic lipase)
- SLC27A1 (solute carrier family 27 member 1)
- CPT2 (carnitine palmitoyltransferase 2)
- CPT1B (carnitine palmitoyltransferase 1B)
- LIPC (lipase C, hepatic type)
- MGLL (monoglyceride lipase)
- MOGAT1 (monoacylglycerol O-acyltransferase 1)
- APOA1 (apolipoprotein A1)
- APOA5 (apolipoprotein A5)
- LIPE (lipase E, hormone sensitive type)
- PNLIPRP1 (pancreatic lipase related protein 1)
- LIPG (lipase G, endothelial type)
- CEL (carboxyl ester lipase)
- APOE (apolipoprotein E)
- MOGAT3 (monoacylglycerol O-acyltransferase 3)
- MOGAT2 (monoacylglycerol O-acyltransferase 2)
- PLB1 (phospholipase B1)
- P4HB (prolyl 4-hydroxylase subunit beta)
- PNPLA3 (patatin like domain 3, 1-acylglycerol-3-phosphate O-acyltransferase)
- LIPA (lipase A, lysosomal acid type)
- CETP (cholesteryl ester transfer protein)
- DGAT2 (diacylglycerol O-acyltransferase 2)
- CPT1A (carnitine palmitoyltransferase 1A)
- CES1 (carboxylesterase 1)
- APOB (apolipoprotein B)
- MTTP (microsomal triglyceride transfer protein)
- PNPLA4 (patatin like domain 4, phospholipase and triacylglycerol lipase)
- DGAT1 (diacylglycerol O-acyltransferase 1)
- CD36 (CD36 molecule (CD36 blood group))
- LPL (lipoprotein lipase)
- PNLIPRP2 (pancreatic lipase related protein 2 (gene/pseudogene))
- APOC3 (apolipoprotein C3)
- LIPF (lipase F, gastric type)
